Organism: Candida parapsilosis CDC317
Source: Gene Ontology annotations
Aspect: biological process
Evidence codes: IEA electronic annotation

Genes annotated directly (1):
- CSM3 (Csm3p): acts upstream of or within, IEA

Further genes annotated to more specific terms (9):
- BMH1 (14-3-3 family protein)
- CDC6 (AAA family ATPase)
- CPAR2_407680 (protein kinase activating protein)
- CPAR2_603660 (uncharacterized protein)
- DDC1 (Ddc1p)
- MEC1 (protein kinase)
- ORC1 (origin recognition complex subunit 1)
- RAD53 (serine/threonine/tyrosine protein kinase)
- RFC2 (replication factor C subunit 2)

GO term: DNA replication checkpoint signaling
A signal transduction process that contributes to a DNA replication checkpoint, that prevents the initiation of nuclear division until DNA replication is complete, thereby ensuring that progeny inherit a full complement of the genome.
Identifier: GO:0000076
Synonyms: DNA replication checkpoint; signal transduction involved in DNA replication checkpoint
Parent terms: is a DNA integrity checkpoint signaling
Child terms with annotated genes: mitotic DNA replication checkpoint signaling (9); meiotic G2/MI DNA replication checkpoint signaling (2)
